Organism: Mus musculus
Source: Gene Ontology annotations
Aspect: biological process
Evidence codes: IDA direct assay; ISO sequence orthology; ISS sequence or structural similarity

Genes annotated directly (5):
- Lmo4 (LIM domain only 4): involved in, IDA PMID:25882817
- Cimap3 (ciliary microtubule associated protein 3): involved in, ISS; ISO
- Zfp622 (zinc finger protein 622): involved in, ISO
- Ajuba (ajuba LIM protein): acts upstream of or within, IDA (has input Pip5k1a) PMID:15870270
- Dstyk: involved in, ISS; ISO

Further genes annotated to more specific terms (223):
Ilk, Prkcz, Rhoa, Gab1, Cdc6, Jtb, Cdkn1b, Chrna7, Jak2, Adnp, Csk, Il1b, Ager, Map2k2, Pdgfrb, Adcy10, Igtp, Sez6l, Fgd4, Slc11a1, Cdk5rap1, Csf1, Srcin1, Pik3r5, Tigar,
Drd2, Cdk5r2, Ighe, Kif14, Cass4, Ereg, Ccny, Tsacc, Adcy8, Sdc4, Daxx, Rap1a, Agt, Pdgfb, Mst1r, Mt3, Syap1, Cenpe, Camkk2, Prl3d1, Capzb, Eef1a2, Pik3r6, Sesn2, Cops8,
Ghr, Tiam1, Spdya, Lep, Ptprc, Sez6, Tom1l1, Fgf2, Etaa1, Pik3ca, Pxn, Irgm2, Camkk1, Ror2, Nrg1, Traf2, Mapk8ip3, Ucn, Syk, Vldlr, Htr2a, Hsp90ab1, Map2k3, Cdkn1a, Vegfc,
Sash1, Kitl, Snx9, Traf4, Erbb2, Slc1a1, Hmga2, Map3k7, Als2, Ddr2, Taok3, Il1rn, Gas6, P2rx7, Mtor, Fgfr1, Magi3, Nek10, Iqgap1, Zfp91, Itgb1bp1, Fzd4, Map3k4, Sez6l2, Tlr4,
Epo, Wdr59, Pibf1, Traf6, Adcyap1, Cdk5r1, Fgf1, Vangl2, Cib1, Abi2, Wnt5a, Ltf, Tpx2, Ripk3, Kras, Lilra5, Npm1, Axin2, Map3k5, Lrp8, Prlr, Dok7, Csf1r, Dlg1, Hsph1,
Ccnb1, Nedd9, Dusp12, Tab1, Ptk2b, Strada, Stil, Ppia, Map4k2, Notch2, Gpr39, Pdcd10, Dvl2, Tnf, Map2k6, Rassf2, Tirap, Pim1, C1qtnf9, Maged1, Abi1, Ect2, Il3, Tcl1, Agtr1a,
Mmd, Psmd10, Nox4, Fcer1a, Cacul1, Pfkfb1, Ip6k2, Irgm1, Wnt3a, Mmd2, Map3k1, Axin1, Dag1, Reln, Unc119, Ceacam1, Ppp2r3c, Tead1, Wnk4, Fgf18, Ezh2, Mrnip, Angpt1, Wdr24, Cdc25b,
Ccdc88a, Kit, Cemip, Egf, Src, Rasgrp1, Calca, Cab39, Tlr6, Fgd2, Tlr1, Stk11, Cxcr2, Spatc1l, Dab1, Spdye4a, Sirt1, Agap2, Psen1, Abi3, Fzd8, Map3k10, Chrna3, Map3k11, Hnf1a,
Stox1, Map2k1, Pik3cg, Tpd52l1, Adipoq, Prkcd, Cdk5, Card10, Tm9sf5, Igf1, Akap13, Ripk1, Fzd5, Gprc5b, Rapgef2, Stradb, Pdgfc, Zeb2, Higd1a, Flt1, Cripto, Arhgef5, Tab2

GO term: positive regulation of kinase activity
Any process that activates or increases the frequency, rate or extent of kinase activity, the catalysis of the transfer of a phosphate group, usually from ATP, to a substrate molecule.
Identifier: GO:0033674
Synonyms: up regulation of kinase activity; up-regulation of kinase activity; upregulation of kinase activity
Parent terms: is a positive regulation of phosphorylation; is a positive regulation of catalytic activity; is a regulation of kinase activity
Child terms with annotated genes: positive regulation of protein kinase activity (220); positive regulation of lipid kinase activity (1); positive regulation of hexokinase activity (3)
